kininogen binding
Rattus norvegicus, Gene Ontology annotations

Binding to a kininogen, a kinin precursor.

Identifier: GO:0030984
Parent terms: is a protein binding
Aspect: molecular function
Evidence codes: IEA electronic annotation; IPI physical interaction; ISO sequence orthology; ISS sequence or structural similarity

Genes annotated directly (4):
- C1qbp (complement C1q binding protein): enables, ISS; IEA; ISO
- Ctsb (cathepsin B): enables, IPI with Kng2 PMID:3356189
- Ctsh (cathepsin H): enables, IPI with Kng2 PMID:3356189
- Ctsl (cathepsin L): enables, IPI with Kng2 PMID:3356189
